SLC6A4
Homo sapiens, miEAA, NPInter mature

microRNAs (2):
- hsa-miR-582-3p
- hsa-miR-22-3p
